Organism: Homo sapiens
Source: Enrichr library Rare Diseases AutoRIF ARCHS4 Predictions
Set type: genes associated with a disease
Resource: https://amp.pharm.mssm.edu/geneshot/

Genes (200):
TEAD2, ADAMTS1, THY1, PLCB3, FRMD6, FZD2, HEG1, C1S, MAP4, OSR2, WWC2, VASN, YAP1, LMO7, STC2, MKX, WNT5A, COL6A2, SNX33, MPRIP, TWIST2, SERPINH1, EXT1, ZC3H7B, SH3PXD2A,
MRGPRF, EFEMP2, EMILIN1, TMEM119, COL1A1, PLXNA1, LTBP2, ZCCHC24, ABL1, COL5A2, CKAP4, CD151, LRP1, FKBP9, TNC, COL1A2, VCL, PCDH18, PRRX2, FBN1, VEGFC, ARHGAP35, ITGB1, MARCHF4, PARVA,
CNOT12, CYTH3, LOX, SELENON, GNA11, CITED2, ADAMTS7, AFAP1, SYDE1, TIMP2, PRRX1, TRAM2, SCARF2, DKK3, EVC, POFUT2, TEAD1, CPZ, LAYN, MRC2, LPAR1, ISLR, BDKRB2, NID2, FLNA,
COL12A1, MYLK, GPR176, FSTL1, CDH11, FN1, ANGPTL2, SLIT3, CAVIN1, THBS2, LAMC1, PAMR1, CTIF, PCDHGB5, LOXL2, MXRA5, PTPRS, GAS6, SVEP1, BDNF, FKBP10, RAI14, NID1, GPC1, NBL1,
SEPTIN11, GPX8, NDST1, SHC1, ANTXR1, ADAMTSL1, NLGN2, RAB11FIP5, ITGB5, LAMB1, CDC42BPB, EHD2, TNFRSF11B, FGFR1, P3H3, ADAMTS2, COL6A3, PCDHGA12, NFATC4, WNT5B, SPARC, TAGLN, NIBAN2, CLIC4, SEC61A1,
SASH1, PCOLCE, CYBRD1, DDR2, RRAS2, CLMP, CRIM1, PSG5, CREB3L1, COL5A1, SSC5D, DOCK1, IGFBP4, AMOTL2, GAS1, CALU, KIRREL1, FBLN2, JCAD, ACTN1, FBLN1, CCDC80, EPB41L2, ADGRA2, MFGE8,
PODN, GNG12, MYOF, PDGFRB, CD248, MXRA8, FBLN5, ACKR4, PXDN, FZD7, MYO1C, ELN, LIMA1, HDLBP, COL16A1, ITGBL1, PLPP3, LAMA4, C1R, COL6A1, ADAM33, MMP2, ADM, ATP2B4, PTK7,
B3GNT9, LOXL1, THBS1, COPZ2, KANK2, SH3PXD2B, SLC12A4, CEMIP, LAMB2, MMP14, SH3BP4, CTNNA1, IGFBP6, ARHGEF17, TPM4, MYL9, RCN3, MARVELD1, GREM1, FERMT2, CALD1, CCN1, BCAR1, RBPMS, RECK

Set: Focal facial dermal dysplasia
